# irregular heartbeat

Organism: Mus musculus
Source: Mouse Genome Informatics, Mammalian Phenotype annotations of single-gene genotypes

uneven timing of heart contraction

Genes whose perturbation gives this phenotype (55):
- Gla (galactosidase, alpha): Gla<tm1Kul>/Y PMID:22574107
- Hrc (histidine rich calcium binding protein): Hrc<tm1.1Desa>/Hrc<tm1.1Desa> PMID:28859293
- Cacna1c (calcium channel, voltage-dependent, L type, alpha 1C subunit): Cacna1c<tm5.1Hfm>/Cacna1c<tm5.1Hfm> PMID:21832054
- Gja5 (gap junction protein, alpha 5): Gja5<tm1Kwi>/Gja5<tm1Kwi> PMID:9501070
- Vegfa (vascular endothelial growth factor A): Vegfa<tm1Pec>/Vegfa<tm1Pec> PMID:10229225
- Nos1ap (nitric oxide synthase 1 (neuronal) adaptor protein): Nos1ap<tm1Tsso>/Nos1ap<tm1Tsso> PMID:27170476
- Cdk13 (cyclin dependent kinase 13): Cdk13<tm1a(EUCOMM)Hmgu>/Cdk13<tm1a(EUCOMM)Hmgu> PMID:31440507
- Mto1 (mitochondrial tRNA translation optimization 1): Mto1<Gt(G019A03)Wrst>/Mto1<Gt(G019A03)Wrst> PMID:25506927
- Calm1 (calmodulin 1): Calm1<em1Allg>/Calm1<+> PMID:37589122
- Nhlh1 (nescient helix loop helix 1): Nhlh1<tm1Irk>/Nhlh1<tm1Irk> PMID:12077327
- Cdh5 (cadherin 5): Cdh5<tm1Hub>/Cdh5<tm1Hub> PMID:10207135
- Kcnj8 (potassium inwardly-rectifying channel, subfamily J, member 8): Kcnj8<tm1Sse>/Kcnj8<tm1Sse> PMID:11984590
- Hspg2 (perlecan (heparan sulfate proteoglycan 2)): Hspg2<tm1Ref>/Hspg2<tm1Ref> PMID:10579729
- Scn3b (sodium channel, voltage-gated, type III, beta): Scn3b<tm1Clhh>/Scn3b<tm1Clhh> PMID:19351516
- Ank2 (ankyrin 2, brain): Ank2<em1Melr>/Ank2<em1Melr> PMID:37182735
- Erbb2 (erb-b2 receptor tyrosine kinase 2): Erbb2<tm1Gne>/Erbb2<tm1Gne> PMID:9362461; Erbb2<tm1Mul>/Erbb2<tm1Mul> PMID:11809799
- Nkx2-5 (NK2 homeobox 5): Nkx2-5<tm2.1Mwc>/Nkx2-5<+> PMID:28352650
- Lamp2 (lysosomal-associated membrane protein 2): Lamp2<tm1.2Ces>/Y PMID:34459252
- Hira (histone cell cycle regulator): Hira<tm1Pjs>/Hira<tm1Pjs> PMID:11884616
- Efna1 (ephrin A1): Efna1<tm1Jinc>/Efna1<tm1Jinc> PMID:20960543
- Dsg2 (desmoglein 2): Dsg2<em1Spin>/Dsg2<em1Spin> PMID:36268721; Dsg2<em1Spin>/Dsg2<+> PMID:36268721
- Pitx2 (paired-like homeodomain transcription factor 2): Pitx2<tm1Jfm>/Pitx2<+> PMID:20457925
- Camk2n1 (calcium/calmodulin-dependent protein kinase II inhibitor 1): Camk2n1<em1Lyg>/Camk2n1<em1Lyg> PMID:33746041
- Lmod2 (leiomodin 2 (cardiac)): Lmod2<Tn(pb-Act-RFP)1.1Zhu>/Lmod2<Tn(pb-Act-RFP)1.1Zhu> PMID:27274810
- Hcn2 (hyperpolarization-activated, cyclic nucleotide-gated K+ 2): Hcn2<tm1Ldw>/Hcn2<tm1Ldw> PMID:12514127
- Kcnh2 (potassium voltage-gated channel, subfamily H (eag-related), member 2): Kcnh2<tm1.1Hjd>/Kcnh2<tm1.1Hjd> PMID:18948620
- Sp4 (trans-acting transcription factor 4): Sp4<tm1Krc>/Sp4<tm1Krc> PMID:11007485
- Myh6 (myosin, heavy polypeptide 6, cardiac muscle, alpha): Myh6<tm1Jse>/Myh6<+> PMID:8614836; Myh6<tm1Jse>/Myh6<+> PMID:16332958
- Jph2 (junctophilin 2): Jph2<tm1Hta>/Jph2<tm1Hta> PMID:10949023
- Scn5a (sodium channel, voltage-gated, type V, alpha): Scn5a<tm1Pec>/Scn5a<+> PMID:11533705; Scn5a<tm1Clhh>/Scn5a<tm1Clhh> PMID:16403066; Scn5a<tm1Clhh>/Scn5a<+> PMID:16403066; 3 more
- Ryr2 (ryanodine receptor 2, cardiac): Ryr2<tm1Sgp>/Ryr2<+> PMID:15890976; Ryr2<tm1Slh>/Ryr2<+> PMID:19603549; Ryr2<tm1.1Clhh>/Ryr2<+> PMID:18419777; 4 more
- Des (desmin): Des<tm1.1Ccrs>/Des<tm1.1Ccrs> PMID:25394388; Des<tm1.1Ccrs>/Des<+> PMID:25394388
- Kcnip2 (Kv channel-interacting protein 2): Kcnip2<tm1Krc>/Kcnip2<tm1Krc> PMID:11747815
- Calm2 (calmodulin 2): Calm2<em1Allg>/Calm2<+> PMID:37589122
- Tbx3 (T-box 3): Tbx3<tm1.1Moon>/Tbx3<+> PMID:22203979; Tbx3<tm2Moon>/Tbx3<+> PMID:22203979; Tbx3<tm1.1Moon>/Tbx3<tm2Moon> PMID:22203979; 2 more
- Mypn (myopalladin): Mypn<tm1.1Epu>/Mypn<+> PMID:25541130
- Ctnna3 (catenin alpha 3): Ctnna3<tm1.1Fvr>/Ctnna3<tm1.1Fvr> PMID:22421363
- Tmod1 (tropomodulin 1): Tmod1<tm1Sung>/Tmod1<tm1Sung> PMID:12543641
- Enpp2 (ectonucleotide pyrophosphatase/phosphodiesterase 2): Enpp2<tm1.1Vart>/Enpp2<tm1.1Vart> PMID:20079728
- Nrg1 (neuregulin 1): Nrg1<tm1Gne>/Nrg1<tm1Gne> PMID:9362461; Nrg1<tm1Cbm>/Nrg1<tm1Cbm> PMID:7477375; Nrg1<tm1Zhou>/Nrg1<tm1Zhou> PMID:9789034; 1 more
- Foxp1 (forkhead box P1): Foxp1<tm1Eem>/Foxp1<tm1Eem> PMID:15342473
- Slc8a1 (solute carrier family 8 (sodium/calcium exchanger), member 1): Slc8a1<tm1Yin>/Slc8a1<tm1Yin> PMID:10967099
- Akap10 (A kinase anchor protein 10): Akap10<Gt(RRC139)Byg>/Akap10<Gt(RRC139)Byg> PMID:17485678
- Mecp2 (methyl CpG binding protein 2): Mecp2<tm1.1Irsf>/Y PMID:25634563; Mecp2<tm1.1Bird>/Y PMID:28159985; Mecp2<tm1.1Bird>/Mecp2<+> PMID:28159985
- Scn1a (sodium channel, voltage-gated, type I, alpha): Scn1a<tm1.1Kzy>/Scn1a<+> PMID:24155976
- Hgf (hepatocyte growth factor): Hgf<tm1Cbm>/Hgf<tm1Cbm> PMID:7854452
- Itpa (inosine triphosphatase (nucleoside triphosphate pyrophosphatase)): Itpa<tm1Skmi>/Itpa<tm1Skmi> PMID:19498443
- Rpsa (ribosomal protein SA): Rpsa<tp1>/Rpsa<tp1> PMID:14730304
- Shox2 (SHOX homeobox 2): Shox2<tm2(SHOX_a)Ypc>/Shox2<tm2(SHOX_a)Ypc> PMID:21454626
- Has2 (hyaluronan synthase 2): Has2<tm1Jam>/Has2<tm1Jam> PMID:10930438
- Smad7 (SMAD family member 7): Smad7<tm1.1Shou>/Smad7<tm1.1Shou> PMID:18952608
- Hadhb (hydroxyacyl-CoA dehydrogenase trifunctional multienzyme complex subunit beta): Hadhb<m1Ytc>/Hadhb<m1Ytc> PMID:17116638
- Acadvl (acyl-Coenzyme A dehydrogenase, very long chain): Acadvl<tm1Vje>/Acadvl<tm1Vje> PMID:12893739
- Gja1 (gap junction protein, alpha 1): Gja1<M1Jrt>/Gja1<+> PMID:16155213; Gja1<tm2(Gjb1)Kwi>/Gja1<tm2(Gjb1)Kwi> PMID:10996788; Gja1<tm3(Gja5)Kwi>/Gja1<+> PMID:10996788
- Fkbp1b (FK506 binding protein 1b): Fkbp1b<tm1Amks>/Fkbp1b<tm1Amks> PMID:12837242

Further genes annotated to more specific terms (20):
- Casq2 (calsequestrin 2)
- Ace (angiotensin I converting enzyme)
- Tnnt2 (troponin T2, cardiac)
- Tbx5 (T-box 5)
- Cacna1d (calcium channel, voltage-dependent, L type, alpha 1D subunit)
- Pln (phospholamban)
- Asph (aspartate-beta-hydroxylase)
- Nebl (nebulette)
- Tgm2 (transglutaminase 2, C polypeptide)
- Tecrl (trans-2,3-enoyl-CoA reductase-like)
- Kcne3 (potassium voltage-gated channel, Isk-related subfamily, gene 3)
- Kcna1 (potassium voltage-gated channel, shaker-related subfamily, member 1)
- Obscn (obscurin, cytoskeletal calmodulin and titin-interacting RhoGEF)
- Ppp1r13l (protein phosphatase 1, regulatory subunit 13 like)
- Rbm20 (RNA binding motif protein 20)
- Nup155 (nucleoporin 155)
- Rapgef4 (Rap guanine nucleotide exchange factor (GEF) 4)
- Rangrf (RAN guanine nucleotide release factor)
- Bag5 (BCL2-associated athanogene 5)
- Kcne5 (potassium voltage-gated channel subfamily E regulatory subunit 5)

Identifier: MP:0001636
Synonyms: altered heart rhythm
Parent terms: is a abnormal heartbeat
Child terms with annotated genes: fibrillation (14); ventricular arrhythmia (32); supraventricular arrhythmia (10)
